Organism: Homo sapiens
Source: Enrichr library Rummagene transcription factors
Set type: gene sets mined from supplementary tables of open-access papers
Resource: https://rummagene.com/

Genes (41):
AMOTL2, ART3, C4A, C4B, C4B_2, CD33, CEP170, CHRNA9, CSRNP2, EDNRA, ITIH3, KRTAP10-1, KRTAP10-10, KRTAP10-11, KRTAP10-12, KRTAP10-2, KRTAP10-3, KRTAP10-4, KRTAP10-5, KRTAP10-6, KRTAP10-8, KRTAP10-9, LTB, MYO1G, NR0B1,
NXPH3, OGN, PRR23A, PRR23B, PRR23C, RAPH1, RELA, RUFY4, SERPINE2, SIGLEC14, SIGLEC5, SIGLEC6, SULF2, TLX2, TMEM35A, TRANK1

Set: PMC10363146-41598 2023 38681 MOESM1 ESM.pdf-450-RFX8 RFX8
Study: PMC10363146
